# granulocyte

Organism: Danio rerio
Source: Alliance of Genome Resources curated wild-type expression
Aspect: zebrafish anatomy

A leukocyte with abundant granules in the cytoplasm.

Genes expressed here (9):
- cd22 (cd22 molecule): (Larval:Days 7-13, RNA in situ) PMID:20849876
- cebp1 (CCAAT/enhancer binding protein (C/EBP) 1): (Larval:Protruding-mouth, RNA in situ) PMID:26411530
- lcp1 (lymphocyte cytosolic protein 1 (L-plastin)): (Segmentation:26+ somites, RNA in situ) PMID:18941117; (Hatching:Long-pec, immunohistochemistry) PMID:17875807
- lyz (lysozyme): (Pharyngula:Prim-5, RNA in situ) PMID:23071114; (Pharyngula:Prim-5, RNA in situ) PMID:18041923; 6 more
- mmp9 (matrix metallopeptidase 9): (Segmentation:14-19 somites, RNA in situ) PMID:24835394
- mpx (myeloid-specific peroxidase): (Pharyngula:Prim-25, RNA in situ) PMID:24101720; (Pharyngula:Prim-25, RNA in situ) PMID:29634367; 38 more
- npsn (nephrosin): (Larval:Protruding-mouth, RNA in situ) PMID:26411530; (Larval:Protruding-mouth, RNA in situ) PMID:15520368; 1 more
- pycard (PYD and CARD domain containing): (Adult, RT-PCR) PMID:39916610
- spi1b (Spi-1 proto-oncogene b): (Segmentation:26+ somites, RNA in situ) PMID:17258072

Further genes annotated to more specific terms (10):
- cfp (complement factor properdin)
- coro1a (coronin 1A)
- cybb (cytochrome b-245 beta chain)
- dram1 (DNA damage regulated autophagy modulator 1)
- hvcn1 (hydrogen voltage gated channel 1)
- jak3 (Janus kinase 3 (a protein tyrosine kinase, leukocyte))
- lta4h (leukotriene A4 hydrolase)
- mfap4.1 (microfibril associated protein 4, tandem duplicate 1)
- rac2 (Rac family small GTPase 2)
- srgn (serglycin)

Identifier: ZFA:0009048
Synonyms: granulocytes
Parent terms: is a myeloid leukocyte
Child terms with annotated genes: neutrophil (17)
